Organism: Canis lupus familiaris
Source: Gene Ontology annotations
Aspect: cellular component
Evidence codes: IEA electronic annotation

Genes annotated directly (1):
- WHRN (whirlin): part of, IEA

GO term: USH2 complex
A protein complex composed of four proteins, loss of which results in Usher Syndrome type 2 (USH2 syndrome), a leading genetic cause of combined hearing and vision loss. This complex is conserved in many species; in mice, it is composed of USH2A, GPR98 (aka ADGRV1), WHRN, and PDZD7.
Identifier: GO:1990696
Synonyms: USH2 quaternary protein complex
Parent terms: is a protein-containing complex
